Cell type: dendritic cell, heart
Species: Homo sapiens
Database: Human Reference Atlas ASCT+B tables
Located in: cardiac muscle of right atrium; cardiac muscle of left atrium; left ventricle myocardium; cardiac muscle tissue of interventricular septum; right ventricle myocardium; moderator band
Organ: heart

Gene markers (7):
- C1QA (complement C1q A chain)
- CD14 (CD14 molecule)
- FOLR2 (folate receptor beta)
- ITGAE (integrin subunit alpha E)
- ITGAM (integrin subunit alpha M)
- ITGAX (integrin subunit alpha X)
- LY75 (lymphocyte antigen 75)
